Transcription factor: POU4F3 (POU class 4 homeobox 3)
Species: Homo sapiens
Database: ChEA3 tissue library, brain
Content: genes co-expressed with the factor in samples of this tissue

Co-expressed genes (300):
OR5AK2, MTCYBP1, SPACA4, SQSTM1P1, RP11-154D9.1, CDY6P, SEMG2, SUN5, AC005255.6, RP11-140K17.2, RP11-324J13.3, ODAM, PRAMEF4, SCGB1D4, FXNP1, IGKV3D-7, AC009947.5, FSCN1, DRGX, OR5AO1P, RP11-632K21.3, IGHV3-32, SEBOX, MARCKSL1, RP11-344L13.1,
OR6X1, DBN1, KRTAP10-10, YBX1, NGFR, TMIGD1, MTCYBP31, RP11-597A11.3, TRBV21OR9-2, EBF3, TUBB3, OR2K2, CYP2A13, PPDPF, TRMT112P4, CD24, PRY, RALY, RP11-361A21.3, CHST8, PCBP4, GPC2, KCNK18, RP5-1050K3.3, SSTR5,
GML, MAGEA4, OR10H4, FAM197Y4, TUBB2B, HSPA8P17, TRIM28, KIR2DL5A, AC007274.2, DPYSL4, TRBV25-1, ILF3, MTND4P28, OR5G5P, RP11-483E23.3, SHOX2, KIR2DL5B, EIF4A1, H1-10, IGHV3OR16-10, NKX1-1, TRAV35, ACE3P, PLPPR3, EEF2,
RP11-139G7.1, TRBV4-2, MAB21L1, MTCYBP17, KRT37, RP11-811O14.1, RP11-366M4.14, AC104306.4, SAGE2P, SMARCA4, TCF3, EFNA2, GNB2, OR11H2, RP5-860F19.8, DPYSL5, NTRK1, OR5AL2P, MKRN6P, CTD-2616J11.15, UGT2B25P, DNM1P24, KRTAP10-6, COTL1P2, ACTG1,
DEFB115, CACNG4, AC006987.5, RAB9AP5, GU182351.6, AC004866.3, CFL1, MTCO1P44, RP11-529A4.12, LOC401913, AC009784.4, OR5H7P, PRPH, PTBP1, RP11-307N16.7, AC073850.6, OR4G11P, TRBV6-2, DEFB116, GCNT1P4, MMP15, RPL28, ARF1P3, VPS25P1, SLC25A1P1,
SNRPFP4, CHD4, RBMY2BP, TRBV6-6, RP11-395N6.4, MTND5P3, P2RX3, LONRF2P2, RAB9AP2, NES, ISCUP1, RP11-64K10.1, AF146191.8, RP13-213K19.1, HNRNPUL1, MTND2P33, AC023274.6, CDY1, RP11-349G13.2, LMNB2, RP11-11A9.2, NEFLP1, RCOR2, AC062016.3, XKR7,
RP11-795A2.3, RP11-419L9.1, TRAF4, FUS, GRXCR1, OR8H3, TRDJ3, RP13-766D20.1, RPL9P15, PRELID3BP6, JUP, GMIP, KRTAP9-9, RP11-576N17.2, H3-3A, BMP15, UTS2R, MIDN, OR6C73P, OR1J4, SAGE3P, AC073135.3, IGFBP2, KRTAP12-1, RNASE12,
PPP1R14B, OR8K1, PGAM5P1, DPYSL3, CXorf66, MAB21L2, RP11-1267H10.4, KHSRP, TRBV4-1, OR2T1, GPR142, VN1R71P, RP11-46I8.4, PRMT1, CPXCR1, RPL12P22, REREP2Y, RBMY1D, RP11-50B3.1, OR5G3, RPL10A, RP11-160N1.8, RP4-799G3.1, RPS17, RP11-630H24.4,
RBMY1B, MTATP6P31, RP11-261B23.1, SLC25A6, FADS2, PTMS, MACROH2A2, MAFA, GPR42, TRBV23-1, RP11-44I10.5, OR11G1P, ZMIZ1, GS1-410F4.5, RP11-11A9.1, HMGN1, IGLVI-38, OR7L1P, GHC-602D8.2, KDELR1, IMP3P1, AFAP1, AC013269.5, CDH24, RP11-81B23.1,
RP11-782K4.1, TRBV6-5, RP11-374I15.1, TAS2R2, ESRRAP1, SIGLEC29P, CHRM2, RP1-90J4.3, ISL2, RP11-583F24.3, IGFBPL1, RPLP2, TRBV9, EBF1, TTYH3, RP4-756H11.4, IGKV2OR22-4, VCP, OR5I1, SMARCD1, FRG2FP, OR6T1, RP11-444K7.8, CD276, AC023347.2,
OR6C74, TRBV6-1, CSNK1E, IQCF6, RP11-147B8.4, MTA2, IGDCC3, RLN3, ARL2BPP7, GNAI2, MDK, SDHCP1, RP11-1112G13.3, TRBV2, RP11-91I11.1, OR10R3P, ADAMTS7, OR7E99P, RPL27, CHRNA3, DISP3, RBMY1E, OR10T2, BAG6, LRRC3C,
CACNA1H, RP11-622A1.1, RP13-644M16.5, LIMD2, RP11-813N20.2, LILRP1, RP11-25P11.2, OR51A9P, RP11-447E20.1, RP4-640E24.1, RP11-500M10.1, RPL18, OR5M14P, TRBV23OR9-2, RPL30, KRTAP3-2, OR51F5P, RP5-1014O16.1, TRBV7-2, RP11-223J15.2, RP11-707E21.1, USP9YP22, SIGLEC26P, TRIM60P3Y, TRAJ43
